# PC(20:0/18:3(6Z,9Z,12Z))

Organism: Homo sapiens
Source: Harmonizome dataset HMDB Metabolites of Enzymes
Set type: metabolite
Association: protein-metabolite associations by manual literature curation
Measurement: association by literature curation

Genes (77):
ABCB4, APOA5, ARFGAP1, ATP10A, ATP10B, ATP10D, ATP11A, ATP11B, ATP11C, ATP8A1, ATP8A2, ATP8B1, ATP8B2, ATP8B3, ATP8B4, ATP9A, BDH1, CEPT1, CHKA, CHPT1, CLC, LCAT, LPCAT1, LPCAT2, LPCAT3,
LRAT, LYPLA1, LYPLA2, MOGAT2, PCTP, PCYT1A, PCYT1B, PEBP1, PEBP4, PEMT, PITPNA, PITPNB, PITPNM1, PITPNM2, PITPNM3, PLA2G10, PLA2G12A, PLA2G12B, PLA2G15, PLA2G1B, PLA2G2A, PLA2G2C, PLA2G2D, PLA2G2E, PLA2G2F,
PLA2G3, PLA2G4A, PLA2G4B, PLA2G4C, PLA2G4D, PLA2G4E, PLA2G4F, PLA2G5, PLA2G6, PLB1, PLCD3, PLD1, PLD2, PLD3, PLD4, PLD6, PLSCR1, PLSCR2, PLSCR3, PLSCR4, PLSCR5, PLTP, PNPLA6, PTDSS1, SCGB1A1,
SGMS1, SGMS2

Link: http://www.hmdb.ca/metabolites/HMDB08271
